Organism: Homo sapiens
Source: ChEA3 tissue library, lung
Content: genes co-expressed with the factor in samples of this tissue

Co-expressed genes (300):
MBD5, PHC3, TET2, LCOR, XRN1, KMT2C, SENP5, ZC3H6, MPV17L, ZBTB37, BAZ2B, TNRC6B, RC3H1, BPTF, ATAD2B, SETD2, ZNF264, HELZ, ZNF451, MYCBP2, AAK1, UBN2, ATF7IP, ELK4, VPS13B,
ZNF431, ZNF292, SHPRH, HIVEP1, AKAP9, AGO3, FRYL, MDM4, BRWD1, BRD10, MX2, FBXL4, TULP4, SPG11, UBR2, CHD9, SFT2D2, ALG10B, PRR14L, LATS1, HOOK3, TUT4, REV3L, ZNF708, INO80D,
FBXL20, CEP350, LRIG2, ANKRD12, ZNF33A, LRCH3, HELB, EP300, ASH1L, REL, SCAF11, NPHP3, CCDC186, REPS2, ARID1B, EPC1, BLTP1, ZNF506, ZNF148, SLMAP, DGKH, LPP, RP11-1023L17.1, DDHD1, NIPBL,
NCOA2, HERC1, LNPEP, WDR7, KIAA0825, NPAT, TOR1AIP2, ARHGEF12, RABGAP1L, TRIP11, MBNL1, PRDM2, PHF3, PIAS2, MGA, SLC35A3, KAT6B, ZNF280D, ATM, RREB1, SOS1, ATRX, KAT6A, ZNF124, TIAM2,
UTRN, CCDC144BP, PUS7L, SZT2, AC024560.3, RP11-274B21.1, ZNF678, NHLRC2, BICRAL, FER, CFLAR, ZNF445, LRBA, KANSL1L, GK5, TSHZ2, ARHGEF9, GDAP2, HYCC2, GCC2, TBCK, DMAC2L, PLEKHA5, DEPDC5, ZNF621,
ZBED6, MTRNR2L1, ACAP2, SETX, ESCO1, PLEKHM3, YAF2, INTU, USP6NL, SLC60A2, NPIPB4, DMXL1, TTC39B, NOPCHAP1, DENND4A, ZNF407, GOLGB1, ZNF91, PURA, JMJD1C, DOP1A, TRDMT1, PRRC2C, ANGEL2, DISC1,
STX7, ZNF611, LRRC57, NCOA1, ZNF562, LHFPL5, ZNF585A, ZNF236, ZNF8, NIN, SLFN12L, ALMS1, ABI2, ZNF585B, LYST, ITPR2, GRAMD4P3, SPDYE16, ADAM32, S100PBP, UBR1, VPS13D, ZKSCAN1, CARF, ABAT,
MINDY2, VCPIP1, CA5B, TRIM38, CNTRL, USP33, ZNF37BP, BRWD3, KDM7A, ZFP14, PCNX1, LRRC37B, ANKRD36B, KAT7, PDS5B, CCSER1, EPB41, MTR, ZNF429, POLR2J2, FRK, ERCC6, ATXN1, DMD, MTRNR2L11,
VPS8, ZNF460, DLGAP1, ZNF587, ZNF441, SYNRG, MCM9, PHIP, THAP6, ODF2L, N4BP2L2, TUT7, TIGD1, CHD6, MTRNR2L12, PPM1K, SPATA6L, NBEAL1, USP8, APOL6, PPM1L, SGK3, PARP15, SMAD2, ANKRD36,
SNX29, NCOR1, BCLAF3, TNRC6C, HERC2P9, RGPD5, ANKRD36BP2, RO60, MED28, KCNC4, DENND1B, TRAPPC2, SENP7, SSBP2, C2CD3, SMG1P1, PEAK1, AGO1, JAK2, ZNF141, ZNF347, CLN5, KIAA1328, PIK3C3, CNKSR3,
TPTEP1, OPHN1, POLR2J3, PUS10, ZNF33B, CEP162, ATP9B, SETBP1, ABCA6, FSIP2, DDI2, RP11-749H20.3, ASTN2, POFUT3, VPS13C, ZNF675, ZNF493, FGD4, RPAP2, SSH2, CLASP1, FOXN3, ALPK1, PDE4DIP, SCAI,
NHSL2, CATSPER2, TEX9, COG5, RP11-1023L17.2, DBT, CHD2, BMP2K, FAM228B, ARL17A, RPS6KA5, ERCC6L2, BCAS3, PTBP2, ASPA, TBL1XR1, NOTCH2NLA, KCNK6, ZBTB44, MMS22L, MBNL3, MARCHF6, ZNF737, FAM241A, AC073333.1

Transcription factor: USF3 (upstream transcription factor family member 3)
